Organism: Homo sapiens
Source: Harmonizome

GAPDH (peptidyl-cysteine s-nitrosylase activity; Catalysis of the transfer of a nitric oxide (NO) group to a sulphur atom within a cysteine residue of a protein. (Gene Ontology, GO_0035605))
ACY1, ACY3, ASPA, CAT, DARS1 (aminoacylase activity; Catalysis of the reaction: an N-acyl-L-amino acid + H2O = a carboxylate + an L-amino acid. (Gene Ontology, GO_0004046))
B3GALT4 (ganglioside galactosyltransferase activity; Catalysis of the reaction: UDP-galactose + N-acetyl-D-galactosaminyl-(N-acetylneuraminyl)-D-galactosyl-1,4-beta-D-glucosyl-N-acylsphingosine = UDP + D-galactosyl-1,3-beta-N-acetyl-D-galactosaminyl-(N-acetylneuraminyl)-D-galactosyl-D-glucosyl-N-acylsphingosine. (Gene Ontology, GO_0047915))
UCP1, UCP3 (oxidative phosphorylation uncoupler activity; Catalysis of the transfer of protons from mitochondrial intermembrane space into mitochondrial matrix, dissipating the proton gradient across the mitochondrial inner membrane established by the electron transport chain during the oxidative phosphorylation (proton leak). Proton leak uncouples the processes of electron transport/proton generation and ATP synthesis. (Gene Ontology, GO_0017077))
AVP, OXT (neurohypophyseal hormone activity; The action characteristic of a neurohypophyseal hormone, any of a family of structurally and functionally related nonapeptides that are synthesized as part of a larger precursor molecule comprising a signal peptide, the nonapeptide hormone, and a neurophysin. (Gene Ontology, GO_0005185))
CALB1, GC, IRX5, KL, S100G, VDR (vitamin d binding; Interacting selectively and non-covalently with vitamin D, any of a group of related, fat-soluble compounds that are derived from delta-5,7 steroids and play a central role in calcium metabolism. Specific forms of vitamin D include calciferol (ergocalciferol; vitamin D2) and cholecalciferol (calciol; vitamin D3). (Gene Ontology, GO_0005499))
CYP4B1 (fluorene oxygenase activity; Catalysis of the reaction: fluorene + 2 H+ + 2 e- + O2 = H2O + 9-fluorenol. (Gene Ontology, GO_0018585))
DDR1, DDR2, ITGA11, ITGA2 (collagen receptor activity; Combining with a collagen and transmitting the signal from one side of the membrane to the other to initiate a change in cell activity. (Gene Ontology, GO_0038064))
MYO6 (minus-end directed microfilament motor activity; Catalysis of movement along a microfilament towards the minus end, coupled to the hydrolysis of a nucleoside triphosphate (usually ATP). The minus end of an actin filament is the end that does not preferentially add actin monomers. (Gene Ontology, GO_0060001))
MPI (mannose-6-phosphate isomerase activity; Catalysis of the reaction: D-mannose 6-phosphate = D-fructose 6-phosphate. (Gene Ontology, GO_0004476))
ACP3, BCHE, CHKA, CRP, SLC5A7 (choline binding; Interacting selectively and non-covalently with choline, the amine 2-hydroxy-N,N,N-trimethylethanaminium. (Gene Ontology, GO_0033265))
ALOX12, ALOX15, ALOXE3 (hepoxilin a3 synthase activity; Catalysis of the reaction: 12S-5Z,8Z,10E,14Z-12-hydro(pero)xy-eicosa-5,8,10,14-tetraenoic acid = (5Z,9E,14Z)-(8,11R,12S)-11,12-epoxy-8-hydroxyicosa-5,9,14-trienoate. 12S-5Z,8Z,10E,14Z-12-hydro(pero)xy-eicosa-5,8,10,14-tetraenoic acid is also known as 12S-HpETE, and (5Z,9E,14Z)-(8,11R,12S)-11,12-epoxy-8-hydroxyicosa-5,9,14-trienoate as hepoxilin A3. (Gene Ontology, GO_0051120))
AR, NKX3-1, NR1I3 (androgen receptor activity; Combining with an androgen and transmitting the signal to the transcriptional machinery by interacting selectively and non-covalently with an androgen response element in DNA in order to modulate transcription by RNA polymerase II. (Gene Ontology, GO_0004882))
FASN (enoyl-[acyl-carrier-protein] reductase (nadph, b-specific) activity; Catalysis of the reaction: acyl-[acyl-carrier protein] + NADP+ = trans-2,3-dehydroacyl-[acyl-carrier protein] + NADPH + H+. (Gene Ontology, GO_0004319))
INMT (thioether s-methyltransferase activity; Catalysis of the reaction: S-adenosyl-L-methionine(1+) + dimethyl sulfide = S-adenosyl-L-homocysteine + trimethylsulfonium. (Gene Ontology, GO_0004790))
GLS, GLS2 (glutaminase activity; Catalysis of the reaction: L-glutamine + H2O = L-glutamate + NH3. (Gene Ontology, GO_0004359))
CLEC4M, ITGAL, ITGB2 (icam-3 receptor activity; Combining with ICAM-3, intercellular adhesion molecule 3, and transmitting the signal from one side of the membrane to the other to initiate a change in cell activity. ICAM-3, or CD50, are constitutively expressed on monocytes, granulocytes and lymphocytes; on physiological stimulation, they become transiently phosphorylated on serine residues. (Gene Ontology, GO_0030369))
CD36, CD47, F2, SDC4 (thrombospondin receptor activity; Combining with thrombospondin and transmitting the signal to initiate a change in cell activity. (Gene Ontology, GO_0070053))
KRT14, KRT74, SIRT1, VIM (keratin filament binding; Interacting selectively and non-covalently with a keratin filament, an intermediate filament composed of acidic and basic keratins (types I and II), typically expressed in epithelial cells. (Gene Ontology, GO_1990254))
NT5C3A, TRPT1 (2'-phosphotransferase activity; Catalysis of the transfer of a phosphate group from one compound to the 2' position of another. (Gene Ontology, GO_0008665))
TPI1 (triose-phosphate isomerase activity; Catalysis of the reaction: D-glyceraldehyde 3-phosphate = glycerone phosphate. (Gene Ontology, GO_0004807))
LHCGR (choriogonadotropin hormone binding; Interacting selectively and non-covalently with choriogonadotropin hormone, a heterodimer, with an alpha subunit identical to that of luteinizing hormone (LH), follicle-stimulating hormone (FSH) and thyroid-stimulating hormone (TSH), and a unique beta subunit. (Gene Ontology, GO_0038106))
SLC17A7 (sodium:inorganic phosphate symporter activity; Catalysis of the transfer of a solute or solutes from one side of a membrane to the other according to the reaction: Na+(out) + inorganic phosphate(out) = Na+(in) + inorganic phosphate(in). (Gene Ontology, GO_0015319))
DKC1, PTGES3, TEP1, TERT (telomerase activity; Catalysis of the reaction: deoxynucleoside triphosphate + DNA(n) = diphosphate + DNA(n+1). Catalyzes extension of the 3'- end of a DNA strand by one deoxynucleotide at a time using an internal RNA template that encodes the telomeric repeat sequence. (Gene Ontology, GO_0003720))
NUDT16 (deoxynucleoside-diphosphatase activity; Catalysis of the reaction: a deoxynucleoside diphosphate + H2O = a deoxynucleotide + phosphate. (Gene Ontology, GO_0097382))
ACAA1, ACAA2, ACAT1, ACAT2, HADHA, HADHB (acetyl-coa c-acyltransferase activity; Catalysis of the reaction: acyl-CoA + acetyl-CoA = CoA + 3-oxoacyl-CoA. (Gene Ontology, GO_0003988))
CYP7A1 (cholesterol 7-alpha-monooxygenase activity; Catalysis of the reaction: cholesterol + NADPH + H+ + O2 = 7-alpha-hydroxycholesterol + NADP+ + H2O. (Gene Ontology, GO_0008123))
ASL (argininosuccinate lyase activity; Catalysis of the reaction: N-(L-arginino)succinate = fumarate + L-arginine. (Gene Ontology, GO_0004056))
OAT (ornithine-oxo-acid transaminase activity; Catalysis of the reaction: L-ornithine + a 2-oxo acid = L-glutamate 5-semialdehyde + an L-amino acid. (Gene Ontology, GO_0004587))
GCK, HK1, HK2, HK3, HKDC1 (hexokinase activity; Catalysis of the reaction: ATP + D-hexose = ADP + D-hexose 6-phosphate. (Gene Ontology, GO_0004396))

Collection: GO Molecular Function Annotations 2015
